GO term: positive regulation of transport
Species: Xenopus laevis
Database: Gene Ontology annotations
Description: Any process that activates or increases the frequency, rate or extent of the directed movement of substances (such as macromolecules, small molecules, ions) into, out of or within a cell, or between cells, by means of some agent such as a transporter or pore.
Identifier: GO:0051050
Synonyms: up regulation of transport; up-regulation of transport; upregulation of transport
Parent terms: is a positive regulation of biological process; is a regulation of transport
Regulates: positively regulates transport
Child terms with annotated genes: positive regulation of nucleobase-containing compound transport (3); positive regulation of lipid transport (1); positive regulation of intracellular transport (11); positive regulation of transporter activity (3); positive regulation of transmembrane transport (6); positive regulation of monoatomic ion transport (6); positive regulation of endocytosis (5); positive regulation of secretion (16); positive regulation of protein transport (21); positive regulation of synaptic vesicle recycling (1); positive regulation of intralumenal vesicle formation (1)
Aspect: biological process
Evidence codes: IEA electronic annotation

Genes annotated directly: acts upstream of or within, IEA (6):
- appl1.L (adaptor protein, phosphotyrosine interacting with PH domain and leucine zipper 1 L homeolog)
- appl1.S (adaptor protein, phosphotyrosine interacting with PH domain and leucine zipper 1 S homeolog)
- hip1.S (huntingtin interacting protein 1 S homeolog)
- hip1r.L (huntingtin interacting protein 1 related L homeolog)
- hip1r.S (huntingtin interacting protein 1 related S homeolog)
- syt7.L (synaptotagmin 7 L homeolog)

Further genes annotated to more specific terms (46):
tpr.S cpsf6.S zic1.S golph3l.L fmr1.L cbll1.S fmr1.S dctn1.L wls.L pofut3.L scamp5.2.L wls.S edem1.L pgap1.L oaz1.S adcy8.L pcm1.L orai1.S scamp5.2.S gck.L atp13a2.L pik3r1.S myo18a.L dhx9.L ier3ip1.L
pld3.L cnst.L fgf13.L golph3l.S adcy8.S edem2.L aplnr.L fgf8.L aplnr.S atpsckmt.S p2ry2.L hip1.L crhr1.2.S p2ry2.S tesc.L ncbp2.L zpr1.L plaa.S cnst.S azin2.S abca12.S
